PCDHB14
Homo sapiens, Harmonizome dataset Pathway Commons Protein-Protein Interactions

protocadherin beta 14. This gene is a member of the protocadherin beta gene cluster, one of three related gene clusters tandemly linked on chromosome five. The gene clusters demonstrate an unusual genomic organization similar to that of B-cell and T-cell receptor gene clusters. The beta cluster contains 16 genes and 3 pseudogenes, each encoding 6 extracellular cadherin domains and a cytoplasmic tail that deviates from others in the cadherin superfamily. The extracellular domains interact in a homophilic manner to specify differential cell-cell connections. Unlike the alpha and gamma clusters, the transcripts from these genes are made up of only one large exon, not sharing common 3' exons as expected. These neural cadherin-like cell adhesion proteins are integral plasma membrane proteins. Their specific functions are unknown but they most likely play a critical role in the establishment and function of specific cell-cell neural connections. [provided by RefSeq, Jul 2008] (NCBI Entrez Gene Database, 56122)

Link: http://www.ncbi.nlm.nih.gov/gene/56122
Set type: interacting protein
Association: protein-protein associations from low-throughput or high-throughput protein-protein interaction data
Measurement: association by data aggregation

Genes (14):
- PTPN1 (protein tyrosine phosphatase non-receptor type 1)
- FER (FER tyrosine kinase)
- CSNK2A2 (casein kinase 2 alpha 2)
- FYN (FYN proto-oncogene, Src family tyrosine kinase)
- SRC (SRC proto-oncogene, non-receptor tyrosine kinase)
- CTNND2 (catenin delta 2)
- ERBB4 (erb-b2 receptor tyrosine kinase 4)
- EGFR (epidermal growth factor receptor)
- CTNND1 (catenin delta 1)
- CSNK2A1 (casein kinase 2 alpha 1)
- ERBB3 (erb-b2 receptor tyrosine kinase 3)
- CSNK2B (casein kinase 2 beta)
- UBC (ubiquitin C)
- ERBB2 (erb-b2 receptor tyrosine kinase 2)
